positive regulation of phospholipase activity
Homo sapiens, Gene Ontology annotations

Any process that increases the frequency, rate or extent of phospholipase activity, the hydrolysis of a phospholipid.

Identifier: GO:0010518
Parent terms: is a regulation of phospholipase activity; is a positive regulation of lipase activity
Aspect: biological process
Evidence codes: IDA direct assay; IMP mutant phenotype; TAS traceable author statement

Genes annotated directly (4):
- FGFR2 (fibroblast growth factor receptor 2): involved in, IMP PMID:16844695
- PLA2G5 (phospholipase A2 group V): involved in, IDA PMID:22837859
- FGFR3 (fibroblast growth factor receptor 3): involved in, IMP PMID:17561467
- FGFR1 (fibroblast growth factor receptor 1): involved in, TAS PMID:12141425
